Organism: Homo sapiens
Source: GTRD 20.06 (part 1 of 9)
Method: at least one ChIP-seq meta-cluster of the factor in the promoter, -1000 to +100 bp from the transcription start site

Bound genes (24080):
7SK, A1BG, A1BG-AS1, A2M-AS1, A2ML1, A2MP1, A4GALT, AAAS, AACS, AACSP1, AADACP1, AADAT, AAGAB, AAK1, AAMDC, AAMP, AANAT, AAR2, AARD, AARS1, AARS2, AARSD1, AASDH, AASDHPPT, AASS,
AATBC, AATF, ABALON, ABAT, ABCA1, ABCA11P, ABCA13, ABCA15P, ABCA17P, ABCA2, ABCA3, ABCA4, ABCA5, ABCA7, ABCB1, ABCB10, ABCB6, ABCB7, ABCB8, ABCB9, ABCC1, ABCC10, ABCC11, ABCC12, ABCC2,
ABCC3, ABCC4, ABCC5, ABCC5-AS1, ABCC8, ABCC9, ABCD1, ABCD2, ABCD3, ABCD4, ABCE1, ABCF1, ABCF2, ABCF3, ABCG1, ABCG2, ABHD10, ABHD11, ABHD12, ABHD13, ABHD14A, ABHD14A-ACY1, ABHD14B, ABHD15, ABHD16A,
ABHD16B, ABHD17A, ABHD17B, ABHD17C, ABHD18, ABHD2, ABHD3, ABHD4, ABHD5, ABHD6, ABHD8, ABI1, ABI2, ABI3, ABI3BP, ABITRAM, ABL1, ABL2, ABLIM1, ABLIM2, ABLIM3, ABO, ABR, ABRACL, ABRAXAS1,
ABRAXAS2, ABT1, ABTB1, ABTB2, ABTB3, AC000035.1, AC000058.1, AC001226.1, AC002091.1, AC002310.2, AC002310.4, AC002368.1, AC002401.4, AC002456.1, AC002470.1, AC002511.1, AC002551.1, AC002553.1, AC003043.1, AC003101.2, AC003102.1, AC003685.1, AC003986.3, AC003988.1, AC003991.1,
AC004053.1, AC004054.1, AC004069.1, AC004147.5, AC004156.1, AC004160.1, AC004231.3, AC004233.1, AC004233.2, AC004241.4, AC004257.1, AC004449.1, AC004466.1, AC004471.1, AC004492.1, AC004520.1, AC004528.1, AC004528.2, AC004542.1, AC004584.1, AC004597.1, AC004637.1, AC004672.2, AC004691.1, AC004771.3,
AC004771.4, AC004801.5, AC004803.1, AC004817.3, AC004825.2, AC004832.4, AC004832.5, AC004837.2, AC004839.2, AC004854.2, AC004869.2, AC004870.2, AC004895.1, AC004908.2, AC004917.1, AC005005.3, AC005013.1, AC005014.2, AC005086.2, AC005096.1, AC005224.1, AC005224.2, AC005225.2, AC005229.4, AC005256.1,
AC005261.2, AC005262.2, AC005280.1, AC005288.1, AC005304.1, AC005324.5, AC005329.2, AC005332.1, AC005332.4, AC005332.5, AC005342.1, AC005355.1, AC005379.1, AC005381.1, AC005482.1, AC005486.1, AC005519.1, AC005523.1, AC005540.1, AC005597.1, AC005606.2, AC005609.4, AC005609.5, AC005614.1, AC005618.1,
AC005625.1, AC005632.3, AC005696.1, AC005703.1, AC005703.2, AC005736.2, AC005740.4, AC005746.2, AC005753.1, AC005757.1, AC005759.1, AC005774.2, AC005779.2, AC005785.1, AC005786.2, AC005789.1, AC005828.3, AC005828.4, AC005837.4, AC005901.1, AC005912.2, AC005920.1, AC005920.3, AC005921.2, AC005944.1,
AC005972.1, AC005972.3, AC006042.4, AC006058.3, AC006076.1, AC006116.6, AC006159.2, AC006238.1, AC006299.1, AC006357.1, AC006435.1, AC006435.3, AC006441.3, AC006449.2, AC006449.6, AC006482.1, AC006483.2, AC006504.7, AC006547.2, AC006581.1, AC006960.3, AC006974.1, AC007029.1, AC007036.1, AC007038.2,
AC007179.1, AC007216.2, AC007221.1, AC007223.1, AC007249.1, AC007250.1, AC007308.1, AC007349.1, AC007375.3, AC007405.2, AC007405.3, AC007491.1, AC007493.2, AC007513.1, AC007527.1, AC007527.2, AC007563.2, AC007601.2, AC007603.1, AC007638.1, AC007656.2, AC007663.3, AC007663.4, AC007686.2, AC007686.3,
AC007834.1, AC007878.1, AC007881.2, AC007881.3, AC007906.1, AC007922.1, AC007950.2, AC007952.3, AC007953.1, AC007991.3, AC007996.1, AC008011.2, AC008060.2, AC008060.4, AC008063.2, AC008080.3, AC008083.3, AC008115.1, AC008115.3, AC008115.4, AC008147.1, AC008147.2, AC008164.1, AC008264.2, AC008395.1,
AC008403.3, AC008406.2, AC008406.3, AC008429.3, AC008438.2, AC008440.3, AC008443.3, AC008443.4, AC008494.3, AC008507.2, AC008522.1, AC008543.5, AC008569.1, AC008572.1, AC008581.1, AC008608.2, AC008622.2, AC008655.1, AC008655.2, AC008667.3, AC008667.4, AC008676.1, AC008686.1, AC008703.1, AC008705.2,
AC008731.1, AC008734.2, AC008735.2, AC008736.2, AC008738.1, AC008738.2, AC008738.5, AC008750.5, AC008763.1, AC008764.6, AC008764.7, AC008799.2, AC008808.1, AC008808.2, AC008825.1, AC008840.1, AC008875.1, AC008878.3, AC008897.2, AC008897.3, AC008937.1, AC008957.3, AC008991.1, AC009041.1, AC009041.3,
AC009041.4, AC009053.2, AC009061.1, AC009087.1, AC009088.3, AC009093.2, AC009093.4, AC009093.6, AC009097.4, AC009107.1, AC009118.2, AC009120.2, AC009126.1, AC009127.1, AC009133.2, AC009133.3, AC009133.4, AC009163.7, AC009229.1, AC009237.15, AC009269.3, AC009269.5, AC009271.1, AC009292.2, AC009309.1,
AC009320.1, AC009403.2, AC009487.1, AC009495.2, AC009509.2, AC009511.2, AC009522.1, AC009560.1, AC009570.1, AC009630.2, AC009686.1, AC009720.1, AC009779.5, AC009806.1, AC009812.1, AC009831.1, AC009902.3, AC009961.1, AC009988.1, AC010196.1, AC010198.1, AC010271.2, AC010273.3, AC010280.1, AC010319.3,
AC010319.5, AC010325.2, AC010327.5, AC010333.3, AC010335.1, AC010336.1, AC010336.2, AC010336.3, AC010401.1, AC010451.1, AC010487.3, AC010504.1, AC010536.2, AC010542.2, AC010542.4, AC010547.2, AC010551.1, AC010632.1, AC010654.1, AC010735.2, AC010745.2, AC010761.1, AC010761.2, AC010761.5, AC010761.6,
AC010768.2, AC010834.1, AC010883.1, AC010894.3, AC010907.2, AC010913.1, AC010973.1, AC010973.2, AC010976.1, AC010980.1, AC010997.2, AC010997.3, AC010997.5, AC011005.4, AC011333.1, AC011352.1, AC011352.3, AC011374.1, AC011389.2, AC011396.1, AC011445.1, AC011445.2, AC011455.1, AC011462.2, AC011466.1,
AC011472.3, AC011474.2, AC011481.1, AC011484.1, AC011498.1, AC011500.3, AC011518.1, AC011601.1, AC011603.3, AC011611.2, AC011815.1, AC011891.2, AC011912.1, AC011990.1, AC012038.2, AC012065.1, AC012073.1, AC012081.1, AC012150.1, AC012184.1, AC012306.2, AC012307.1, AC012313.7, AC012313.9, AC012321.1,
AC012358.3, AC012363.2, AC012366.1, AC012368.1, AC012404.2, AC012409.1, AC012451.1, AC012456.2, AC012485.1, AC012506.2, AC012507.3, AC012508.2, AC012560.1, AC012572.1, AC012574.1, AC012615.1, AC012645.2, AC012645.4, AC012676.1, AC012676.3, AC013356.4, AC013394.1, AC013448.1, AC013451.2, AC013472.2,
AC013480.1, AC013549.3, AC013553.4, AC013565.3, AC013652.2, AC013724.1, AC013726.1, AC013731.1, AC013762.1, AC015712.1, AC015726.1, AC015726.2, AC015795.1, AC015802.4, AC015802.5, AC015813.1, AC015813.4, AC015819.2, AC015845.2, AC015849.2, AC015871.4, AC015878.2, AC015911.2, AC015911.5, AC015912.1,
AC015912.3, AC015936.2, AC015967.1, AC016027.1, AC016168.1, AC016229.2, AC016257.1, AC016383.1, AC016405.2, AC016526.4, AC016556.1, AC016590.3, AC016700.3, AC016722.3, AC016737.2, AC016738.1, AC016773.1, AC016831.1, AC016876.3, AC016877.3, AC016957.2, AC017083.1, AC017100.1, AC017104.1, AC017104.3,
AC018495.1, AC018521.2, AC018521.3, AC018552.2, AC018552.3, AC018553.2, AC018558.2, AC018616.1, AC018638.7, AC018653.1, AC018697.1, AC018716.1, AC018761.2, AC018761.3, AC018766.1, AC018814.1, AC018904.2, AC018926.2, AC018953.1, AC019118.2, AC019131.1, AC019131.2, AC019211.1, AC019254.1, AC019254.2,
AC019349.1, AC020558.1, AC020559.1, AC020656.2, AC020658.5, AC020659.2, AC020661.4, AC020765.2, AC020891.1, AC020910.5, AC020917.3, AC020922.4, AC020978.4, AC020978.5, AC021016.3, AC021087.4, AC021188.1, AC021242.3, AC021422.1, AC021439.1, AC021491.1, AC021549.1, AC021594.2, AC021683.1, AC021713.1,
AC021739.2, AC022007.1, AC022034.4, AC022098.2, AC022098.4, AC022113.1, AC022144.1, AC022146.2, AC022148.1, AC022154.1, AC022167.1, AC022182.1, AC022182.2, AC022201.2, AC022306.3, AC022364.1, AC022498.1, AC022509.3, AC022509.4, AC022511.1, AC022535.1, AC022613.2, AC022706.1, AC022762.2, AC022778.1,
AC022784.3, AC022884.1, AC022893.1, AC022916.1, AC022929.2, AC023137.1, AC023300.1, AC023347.1, AC023389.1, AC023509.3, AC023669.1, AC023790.2, AC023813.4, AC023824.1, AC023983.1, AC024084.1, AC024267.6, AC024451.4, AC024475.1, AC024560.1, AC024575.1, AC024619.1, AC024619.2, AC024651.2, AC024909.1,
AC024933.1, AC025048.1, AC025162.1, AC025162.2, AC025165.4, AC025165.5, AC025174.1, AC025178.1, AC025257.1, AC025259.1, AC025262.1, AC025283.2, AC025287.2, AC025437.4, AC025437.5, AC025442.1, AC025475.1, AC025580.3, AC025754.1, AC025766.1, AC025947.1, AC026124.2, AC026191.1, AC026202.2, AC026202.3,
AC026316.2, AC026316.3, AC026333.3, AC026336.3, AC026401.1, AC026458.2, AC026461.3, AC026470.2, AC026471.1, AC026471.4, AC026495.1, AC026523.1, AC026691.1, AC026719.2, AC026726.1, AC026740.1, AC026770.1, AC026780.2, AC026785.3, AC026803.1, AC026803.2, AC026954.3, AC027031.2, AC027045.2, AC027088.1,
AC027088.2, AC027237.4, AC027277.2, AC027290.1, AC027307.1, AC027307.3, AC027335.1, AC027373.1, AC027449.1, AC027601.3, AC027601.4, AC027644.3, AC027682.4, AC027682.6, AC027688.1, AC027796.1, AC034102.3, AC034102.6, AC034102.7, AC034102.8, AC034187.1, AC034198.2, AC034223.1, AC034226.1, AC034229.1,
AC036222.2, AC040170.1, AC040904.1, AC040914.1, AC040934.1, AC040936.1, AC044839.2, AC044849.1, AC048341.2, AC048344.4, AC051619.6, AC051619.7, AC051619.8, AC051649.1, AC053503.5, AC053513.2, AC055716.3, AC055720.2, AC055736.1, AC055764.2, AC055811.1, AC055811.3, AC060234.1, AC060765.1, AC061975.1,
AC062004.1, AC062015.1, AC063923.2, AC063962.1, AC064801.1, AC064805.1, AC064807.3, AC064836.3, AC067750.1, AC067751.1, AC067817.1, AC067817.2, AC067930.1, AC067930.3, AC068025.1, AC068205.1, AC068205.2, AC068234.3, AC068389.2, AC068418.1, AC068473.5, AC068580.1, AC068672.1, AC068675.1, AC068724.1,
AC068789.1, AC068790.3, AC068831.6, AC068880.3, AC068987.2, AC069148.1, AC069185.1, AC069209.1, AC069213.1, AC069234.2, AC069366.2, AC073046.1, AC073050.1, AC073133.1, AC073263.2, AC073283.1, AC073283.2, AC073288.1, AC073314.1, AC073342.2, AC073389.1, AC073409.1, AC073508.3, AC073525.1, AC073626.1,
AC073651.1, AC073655.2, AC073657.1, AC073842.1, AC073842.2, AC073862.1, AC073896.4, AC073912.2, AC073957.1, AC074011.1, AC074032.1, AC074044.1, AC074050.2, AC074099.1, AC074131.1, AC074194.1, AC074212.1, AC074237.1, AC074286.1, AC074327.1, AC074344.2, AC078777.1, AC078789.1, AC078795.1, AC078802.1,
AC078828.1, AC078842.1, AC078846.1, AC078850.2, AC078852.2, AC078880.2, AC078883.2, AC078906.1, AC078909.1, AC078909.2, AC078929.1, AC078962.1, AC078962.3, AC079031.2, AC079171.1, AC079174.1, AC079209.2, AC079305.1, AC079305.3, AC079313.2, AC079328.2, AC079336.3, AC079384.1, AC079414.1, AC079414.3,
AC079447.1, AC079610.1, AC079790.1, AC079834.2, AC079866.2, AC079906.1, AC079907.1, AC079949.1, AC079949.2, AC080013.5, AC080075.1, AC080078.1, AC080129.1, AC080188.1, AC083806.3, AC083841.3, AC083843.2, AC083843.3, AC083880.1, AC083900.1, AC084018.1, AC084018.2, AC084030.1, AC084036.1, AC084082.1,
AC084116.2, AC084125.1, AC084125.4, AC084211.1, AC084346.1, AC084398.2, AC084756.1, AC084809.1, AC084871.1, AC087164.1, AC087190.1, AC087190.2, AC087222.1, AC087239.1, AC087276.2, AC087284.1, AC087289.1, AC087289.2, AC087289.5, AC087388.1, AC087392.5, AC087393.2, AC087521.1, AC087521.3, AC087588.2,
AC087623.1, AC087623.2, AC087623.3, AC087627.1, AC087683.2, AC087749.2, AC087752.3, AC089984.1, AC090023.2, AC090115.1, AC090116.1, AC090150.2, AC090193.1, AC090236.2, AC090360.1, AC090398.1, AC090409.1, AC090503.1, AC090510.3, AC090527.3, AC090607.5, AC090617.2, AC090617.3, AC090630.1, AC090791.1,
AC090826.2, AC090844.2, AC090912.1, AC090948.1, AC090948.2, AC090970.2, AC091043.1, AC091045.1, AC091053.1, AC091062.1, AC091133.1, AC091133.3, AC091153.4, AC091163.1, AC091173.1, AC091180.3, AC091180.5, AC091212.1, AC091271.1, AC091544.2, AC091564.2, AC091564.6, AC091588.2, AC091736.1, AC091814.1,
AC091820.2, AC091917.1, AC091946.1, AC091965.1, AC091979.2, AC092068.1, AC092068.2, AC092117.1, AC092120.1, AC092140.1, AC092143.2, AC092168.2, AC092171.4, AC092279.1, AC092295.1, AC092332.1, AC092354.1, AC092431.1, AC092535.4, AC092590.1, AC092667.1, AC092675.1, AC092675.2, AC092687.1, AC092720.1,
AC092747.1, AC092757.3, AC092803.1, AC092807.1, AC092807.2, AC092807.3, AC092810.3, AC092811.1, AC092849.2, AC092868.2, AC092920.1, AC092941.1, AC092941.2, AC092944.1, AC093152.1, AC093248.1, AC093249.2, AC093334.1, AC093424.1, AC093484.4, AC093503.1, AC093512.1, AC093523.1, AC093525.5, AC093591.2,
AC093607.1, AC093620.1, AC093702.1, AC093732.1, AC093752.2, AC093799.1, AC093802.2, AC093904.1, AC093911.1, AC095057.2, AC096536.2, AC096649.1, AC096669.1, AC096920.1, AC096992.2, AC097358.2, AC097372.1, AC097381.3, AC097478.1, AC097532.2, AC097534.1, AC097639.1, AC097713.1, AC097724.1, AC098614.1,
AC098828.2, AC098850.2, AC098934.4, AC099063.1, AC099066.1, AC099329.1, AC099343.2, AC099344.2, AC099398.1, AC099499.1, AC099508.1, AC099509.2, AC099524.1, AC099541.1, AC099550.1, AC099554.1, AC099681.2, AC099684.3, AC099811.5, AC100768.1, AC100775.1, AC100778.1, AC100778.2, AC100778.3, AC100786.2,
AC100788.1, AC100791.1, AC100791.2, AC100791.3, AC100793.2, AC100807.2, AC100827.3, AC100830.2, AC100835.1, AC100839.2, AC100861.2, AC100871.2, AC102941.1, AC103563.2, AC103564.1, AC103591.3, AC103681.2, AC103702.1, AC103703.1, AC103724.3, AC103740.2, AC103843.1, AC103858.2, AC103876.1, AC103925.1,
AC103949.1, AC103952.1, AC104118.1, AC104123.1, AC104129.1, AC104187.1, AC104389.2, AC104389.5, AC104411.1, AC104472.1, AC104506.1, AC104532.2, AC104564.2, AC104564.3, AC104564.4, AC104640.1, AC104653.2, AC104662.2, AC104695.4, AC104758.4, AC104777.1, AC104785.1, AC104984.1, AC104984.2, AC104985.1,
AC104985.2, AC105020.5, AC105020.6, AC105105.2, AC105137.2, AC105177.1, AC105206.1, AC105219.2, AC105275.1, AC105345.1, AC105390.1, AC105935.1, AC105935.2, AC106028.2, AC106028.5, AC106037.3, AC106732.1, AC106739.1, AC106782.5, AC106789.1, AC106791.2, AC106799.1, AC106874.1, AC106886.3, AC106895.1,
AC107294.1, AC107294.3, AC107373.2, AC107884.2, AC107909.2, AC107982.2, AC107993.1, AC108002.1, AC108025.1, AC108058.1, AC108099.1, AC108102.1, AC108134.2, AC108134.3, AC108142.1, AC108449.1, AC108463.2, AC108463.3, AC108482.1, AC108488.1, AC108693.2, AC108868.2, AC109322.1, AC109439.2, AC109492.1,
AC110048.2, AC110058.1, AC110285.4, AC110285.5, AC110285.6, AC110716.2, AC110769.1, AC110769.2, AC111149.2, AC111152.2, AC111182.1, AC111198.1, AC112211.1, AC112236.2, AC112495.1, AC112503.1, AC112721.2, AC112907.1, AC112907.3, AC113133.1, AC113189.1, AC113194.1, AC113398.2, AC113418.1, AC114271.1,
AC114316.1, AC114401.1, AC114488.3, AC114489.1, AC114546.2, AC114730.1, AC114730.2, AC114737.2, AC114741.1, AC114781.2, AC114803.1, AC114912.1, AC114956.1, AC114956.3, AC115102.1, AC115618.1, AC115618.2, AC116021.1, AC116025.2, AC116036.2, AC116312.1, AC116351.2, AC116609.2, AC116667.1, AC116913.1,
AC117383.1, AC117386.1, AC117394.2, AC117500.3, AC117944.1, AC118553.1, AC118658.1, AC118754.2, AC118755.1, AC118755.2, AC119396.1, AC119677.1, AC120024.1, AC120036.4, AC120042.1, AC120114.2, AC120498.8, AC120498.9, AC121338.1, AC121338.2, AC121757.1, AC121761.2, AC121764.1, AC122694.1, AC122719.2,
AC123595.1, AC123595.2, AC123912.1, AC123912.2, AC123912.4, AC124045.1, AC124057.1, AC124067.4, AC124276.1, AC124784.1, AC124861.1, AC125494.1, AC125603.1, AC125603.3, AC125611.3, AC125613.1, AC126696.1, AC126763.1, AC126773.6, AC127002.2, AC127024.2, AC127029.2, AC127496.3, AC127496.4, AC127521.1,
AC127522.1, AC127526.1, AC128687.2, AC128707.1, AC128709.1, AC128709.3, AC129492.2, AC129510.1, AC130324.3, AC130343.2, AC130371.1, AC130456.1, AC130650.2, AC130710.1, AC131235.3, AC131254.2, AC132872.1, AC132872.2, AC132872.3, AC133106.1, AC133550.2, AC133550.3, AC133552.5, AC133919.1, AC133919.2,
AC134043.2, AC134312.1, AC134312.6, AC134349.1, AC134682.1, AC134772.1, AC134775.1, AC134981.1, AC135012.2, AC135048.2, AC135048.3, AC135050.3, AC135050.4, AC135050.5, AC135166.1, AC135178.4, AC135279.4, AC135371.1, AC135457.1, AC135782.2, AC135782.3, AC136475.2, AC136475.5, AC136475.7, AC136475.8,
AC137579.1, AC137579.2, AC137590.2, AC137630.2, AC137630.3, AC137834.2, AC138028.3, AC138123.1, AC138207.4, AC138331.1, AC138393.3, AC138466.1, AC138512.1, AC138932.2, AC138932.5, AC139149.1, AC139493.2, AC139530.1, AC139792.1, AC139887.1, AC140118.1, AC140725.1, AC142472.1, AC144450.1, AC144831.1,
AC144836.1, AC145124.1, AC145207.1, AC145207.2, AC145285.2, AC145285.3, AC145285.6, AC145423.3, AC147067.1, AC211433.2, AC211476.2, AC231533.1, AC232271.1, AC233266.2, AC233992.1, AC233992.3, AC239799.1, AC239800.2, AC241644.1, AC242426.2, AC242426.3, AC242842.1, AC242988.1, AC243547.2, AC243571.2,
AC243585.2, AC243654.3, AC243829.1, AC243960.1, AC243960.3, AC243965.2, AC243967.3, AC244034.2, AC244453.2, AC244517.11, AC245014.1, AC245014.3, AC245041.2, AC245052.1, AC245140.2, AC245427.1, AC245884.8, AC246785.3, AC254629.1, AC254633.1, ACAA1, ACAA2, ACACA, ACACB, ACAD10,
ACAD11, ACAD8, ACAD9, ACADM, ACADS, ACADSB, ACADVL, ACAP1, ACAP2, ACAP3, ACAT1, ACAT2, ACBD3, ACBD4, ACBD5, ACBD7, ACCS, ACD, ACE, ACE2, ACER2, ACER3, ACHE, ACIN1, ACKR1,
ACKR2, ACKR3, ACKR5, ACLY, ACO1, ACO2, ACOT1, ACOT11, ACOT12, ACOT13, ACOT2, ACOT7, ACOT8, ACOT9, ACOX1, ACOX2, ACOX3, ACOXL, ACOXL-AS1, ACP1, ACP2, ACP3, ACP6, ACP7, ACSBG1,
ACSBG2, ACSF2, ACSF3, ACSL1, ACSL3, ACSL4, ACSL5, ACSL6, ACSL6-AS1, ACSM1, ACSM2B, ACSM3, ACSS1, ACSS2, ACSS3, ACTA2, ACTA2-AS1, ACTB, ACTBL2, ACTC1, ACTG1, ACTG1P25, ACTL6A, ACTL6B, ACTL8,
ACTMAP, ACTN1, ACTN1-DT, ACTN2, ACTN3, ACTN4, ACTR10, ACTR1A, ACTR1B, ACTR2, ACTR3, ACTR3B, ACTR3C, ACTR5, ACTR6, ACTR8, ACTRT3, ACVR1, ACVR1B, ACVR1C, ACVR2A, ACVR2B, ACVR2B-AS1, ACY1, ACY3,
ACYP1, ACYP2, AD000671.3, ADA, ADA2, ADAD1, ADAM10, ADAM11, ADAM12, ADAM15, ADAM17, ADAM19, ADAM22, ADAM23, ADAM28, ADAM29, ADAM32, ADAM33, ADAM5, ADAM8, ADAM9, ADAMTS1, ADAMTS10, ADAMTS12, ADAMTS13,
ADAMTS14, ADAMTS15, ADAMTS16, ADAMTS16-DT, ADAMTS17, ADAMTS18, ADAMTS19, ADAMTS2, ADAMTS20, ADAMTS3, ADAMTS4, ADAMTS5, ADAMTS6, ADAMTS7, ADAMTS7P4, ADAMTS8, ADAMTS9, ADAMTSL1, ADAMTSL2, ADAMTSL3, ADAMTSL4, ADAMTSL4-AS2, ADAMTSL5, ADAP1, ADAP2,
ADAR, ADARB1, ADARB2, ADAT1, ADAT2, ADAT3, ADCK1, ADCK2, ADCK5, ADCY1, ADCY2, ADCY3, ADCY4, ADCY6, ADCY6-DT, ADCY7, ADCY8, ADCY9, ADCYAP1, ADCYAP1R1, ADD1, ADD2, ADD3, ADD3-AS1, ADGB,
ADGB-DT, ADGRA1, ADGRA2, ADGRA3, ADGRA3P1, ADGRB2, ADGRB3, ADGRD1, ADGRE1, ADGRE2, ADGRE3, ADGRE5, ADGRF3, ADGRF4, ADGRG1, ADGRG2, ADGRG3, ADGRG4, ADGRG6, ADGRG7, ADGRL1, ADGRL1-AS1, ADGRL2, ADGRL3, ADGRV1,
ADH4, ADH5, ADH5P2, ADH5P3, ADH7, ADHFE1, ADI1, ADIG, ADIPOR1, ADIPOR2, ADIRF, ADISSP, ADK, ADM, ADM2, ADNP, ADNP2, ADO, ADORA1, ADORA2A, ADORA2A-AS1, ADORA2B, ADORA3, ADPGK, ADPGK-AS1,
ADPRH, ADPRHL1, ADPRM, ADPRS, ADRA1A, ADRA1B, ADRA1D, ADRA2A, ADRA2B, ADRA2C, ADRB1, ADRB3, ADRM1, ADSL, ADSS1, ADSS2, ADTRP, AEBP2, AEN, AF001548.2, AF064860.1, AF106564.1, AF111167.1, AF111169.2, AF124730.1,
AF127936.1, AF129075.2, AF129408.1, AF131215.2, AF131216.4, AF213884.3, AFAP1, AFAP1-AS1, AFAP1L1, AFAP1L2, AFDN, AFF1, AFF2, AFF3, AFF4, AFF4-DT, AFG1L, AFG2A, AFG2B, AFG3L1P, AFG3L2, AFMID, AFTPH, AGA, AGAP1,
AGAP1-IT1, AGAP2, AGAP2-AS1, AGAP3, AGBL2, AGBL3, AGBL4, AGBL5, AGBL5-AS1, AGFG1, AGFG2, AGGF1, AGK, AGK-DT, AGL, AGMO, AGO1, AGO2, AGO3, AGPAT1, AGPAT2, AGPAT3, AGPAT4, AGPAT5, AGPS,
AGPS-DT, AGR2, AGRN, AGT, AGTPBP1, AGTR1, AHCTF1, AHCY, AHCYL1, AHCYL2, AHDC1, AHI1, AHI1-DT, AHNAK, AHNAK2, AHR, AHRR, AHSA1, AHSA2P, AHSG, AICDA, AIDA, AIF1, AIF1L, AIFM1,
AIFM2, AIFM3, AIG1, AIM2, AIMP1, AIMP2, AIP, AIPL1, AIRIM, AJ003147.1, AJ003147.2, AJ009632.1, AJ009632.2, AJM1, AJUBA, AK1, AK2, AK3, AK3P3, AK4, AK4P5, AK5, AK6, AK7, AK9,
AKAP1, AKAP1-DT, AKAP10, AKAP11, AKAP12, AKAP13, AKAP17A, AKAP19, AKAP2, AKAP3, AKAP5, AKAP6, AKAP7, AKAP8, AKAP8L, AKAP9, AKIP1, AKIRIN1, AKIRIN2, AKNA, AKNAD1, AKR1A1, AKR1B1, AKR1B10, AKR1B15,
AKR1C1, AKR1C2, AKR1C3, AKR1C4, AKR1D1, AKR1E2, AKR7A2, AKT1, AKT1S1, AKT2, AKT3, AKTIP, AL008628.1, AL008635.1, AL008718.2, AL008719.1, AL009181.1, AL020994.1, AL020996.1, AL020997.2, AL021153.1, AL021393.1, AL021578.1, AL021707.1, AL021707.3,
AL021707.5, AL021707.8, AL021878.2, AL022067.1, AL022157.1, AL022313.2, AL022313.4, AL022315.1, AL022323.3, AL022328.1, AL022724.2, AL023693.1, AL023803.2, AL023803.3, AL023806.1, AL023881.1, AL031123.2, AL031275.1, AL031280.1, AL031432.3, AL031587.2, AL031598.1, AL031663.3, AL031665.2, AL031666.3,
AL031705.1, AL031710.2, AL031733.2, AL031773.1, AL031775.1, AL031848.2, AL031985.3, AL033381.1, AL033381.2, AL033528.2, AL034349.1, AL034374.1, AL034376.2, AL034428.1, AL034548.1, AL034550.1, AL035250.2, AL035420.1, AL035420.3, AL035427.1, AL035701.1, AL049536.1, AL049597.2, AL049775.3, AL049780.2,
AL049794.2, AL049796.1, AL049840.4, AL049871.1, AL049874.3, AL050320.1, AL050338.1, AL050343.2, AL050403.2, AL078581.3, AL078645.1, AL079304.1, AL080251.1, AL080276.2, AL096701.3, AL096828.3, AL109614.1, AL109659.2, AL109811.4, AL109930.1, AL109945.1, AL109976.1, AL110504.1, AL117332.1, AL117335.1,
AL117378.2, AL117379.1, AL118558.3, AL121578.3, AL121583.1, AL121672.3, AL121761.1, AL121790.2, AL121820.2, AL121839.2, AL121890.3, AL121890.5, AL121901.1, AL121906.1, AL121970.1, AL121985.1, AL121987.1, AL121988.1, AL121999.1, AL122125.1, AL132712.1, AL132801.1, AL132857.1, AL132875.2, AL133215.1,
AL133304.2, AL133304.3, AL133342.1, AL133343.1, AL133346.1, AL133387.2, AL133396.2, AL133406.3, AL133410.1, AL133445.2, AL133453.1, AL133481.1, AL133551.1, AL135790.1, AL135818.1, AL135905.1, AL135910.1, AL135936.1, AL136115.1, AL136115.2, AL136131.3, AL136146.2, AL136172.1, AL136298.1, AL136301.1,
AL136304.1, AL136309.4, AL136361.1, AL136368.1, AL136982.7, AL136985.2, AL137003.2, AL137009.1, AL137060.3, AL137071.1, AL137246.2, AL137802.2, AL137856.1, AL138760.1, AL138762.1, AL138767.1, AL138808.1, AL138831.1, AL138831.2, AL138885.2, AL138895.1, AL138899.1, AL138916.1, AL138916.2, AL138957.1,
AL138995.1, AL139035.1, AL139099.4, AL139118.1, AL139142.1, AL139246.4, AL139246.5, AL139286.2, AL139288.1, AL139317.3, AL139384.2, AL139412.1, AL139420.2, AL139424.1, AL139807.1, AL157392.3, AL157400.3, AL157400.5, AL157813.1, AL157832.1, AL157834.1, AL157888.1, AL157904.1, AL157944.1, AL158071.4,
AL158151.3, AL158152.2, AL158207.2, AL158211.2, AL158211.3, AL158832.1, AL158834.2, AL158835.2, AL160153.1, AL160262.1, AL160271.2, AL160290.1, AL160291.1, AL160313.1, AL160408.2, AL160408.4, AL161421.1, AL161431.1, AL161640.1, AL161668.1, AL161669.3, AL161729.1, AL161756.1, AL161772.1, AL161782.1,
AL161785.3, AL161937.1, AL162171.1, AL162231.2, AL162258.2, AL162311.3, AL162399.1, AL162412.1, AL162431.1, AL162497.1, AL162511.1, AL162591.2, AL162595.2, AL162713.1, AL163953.1, AL352984.1, AL353052.2, AL353593.1, AL353622.2, AL353651.1, AL353689.2, AL353699.1, AL353708.1, AL353708.3, AL353732.1,
AL353746.1, AL353771.1, AL353801.3, AL353803.4, AL353803.5, AL353813.1, AL354694.1, AL354707.1, AL354733.2, AL354811.1, AL354813.1, AL354824.1, AL354836.1, AL354861.3, AL354872.2, AL354892.1, AL354892.2, AL354919.2, AL355001.2, AL355075.3, AL355075.4, AL355076.2, AL355112.1, AL355297.2, AL355297.3,
AL355303.1, AL355306.2, AL355310.1, AL355336.1, AL355376.1, AL355482.2, AL355490.2, AL355526.1, AL355802.3, AL355803.1, AL355870.1, AL355994.3, AL356017.1, AL356019.1, AL356108.1, AL356124.2, AL356310.1, AL356441.1, AL356481.3, AL356488.2, AL356489.1, AL356859.1, AL356966.1, AL357033.1, AL357033.3,
AL357078.1, AL357127.1, AL357140.2, AL357314.1, AL357500.1, AL357558.1, AL357936.1, AL358115.1, AL358472.4, AL358473.1, AL358613.2, AL358781.1, AL358933.1, AL359182.1, AL359258.2, AL359317.1, AL359397.1, AL359636.1, AL359706.1, AL359710.1, AL359711.2, AL359752.1, AL359878.1, AL359915.1, AL360012.1,
AL360014.1, AL360093.1, AL360182.2, AL360267.1, AL360268.1, AL365181.1, AL365295.1, AL365356.4, AL365436.2, AL389889.1, AL390066.1, AL390195.1, AL390294.1, AL390816.2, AL390856.1, AL390866.1, AL391069.3, AL391097.2, AL391262.1, AL391497.1, AL391645.1, AL391834.1, AL391834.2, AL392046.1, AL392089.1,
AL392172.1, AL442067.1, AL442071.1, AL442125.2, AL442128.2, AL445190.1, AL445193.2, AL445223.1, AL445288.1, AL445490.1, AL445493.3, AL445685.1, AL449266.1, AL449423.1, AL450267.1, AL450270.1, AL450344.2, AL450344.3, AL450468.1, AL450468.2, AL450992.1, AL451007.2, AL451042.1, AL451069.2, AL451085.1,
AL499627.1, AL500522.1, AL512274.1, AL512288.1, AL512380.2, AL512598.1, AL512604.3, AL512625.2, AL512649.2, AL512791.1, AL513165.1, AL513211.1, AL513314.1, AL513320.1, AL513327.1, AL513327.3, AL513412.1, AL583722.1, AL583722.2, AL589642.2, AL589739.1, AL589843.1, AL590068.1, AL590133.1, AL590227.1,
AL590408.1, AL590666.1, AL590705.1, AL590714.1, AL590787.1, AL590822.1, AL590867.1, AL591167.1, AL591222.1, AL591845.1, AL592071.1, AL592114.3, AL592146.1, AL592164.1, AL592166.1, AL592211.1, AL592295.4, AL592431.1, AL592494.2, AL596087.3, AL596094.1, AL596188.1, AL596247.1, AL596442.2, AL603840.1,
AL603962.1, AL604028.1, AL606468.1, AL606760.2, AL627171.1, AL627230.4, AL627309.3, AL645465.1, AL645608.1, AL645608.2, AL645608.7, AL645608.8, AL645924.1, AL645941.1, AL645941.3, AL662797.1, AL662844.4, AL663074.1, AL669970.2, AL683887.1, AL691403.2, AL691432.2, AL691482.3, AL731577.2, AL732314.6,
AL772202.1, AL807740.1, AL807757.2, AL928596.1, AL928654.2, ALAD, ALAS1, ALCAM, ALDH16A1, ALDH18A1, ALDH1A1, ALDH1A2, ALDH1A3, ALDH1A3-AS1, ALDH1B1, ALDH1L1, ALDH1L1-AS2, ALDH1L2, ALDH2, ALDH3A1, ALDH3A2, ALDH3B1, ALDH3B2, ALDH4A1, ALDH5A1,
ALDH6A1, ALDH7A1, ALDH8A1, ALDH9A1, ALDOA, ALDOC, ALG1, ALG10, ALG10B, ALG11, ALG12, ALG13, ALG14, ALG1L1P, ALG1L2, ALG1L9P, ALG2, ALG3, ALG5, ALG6, ALG8, ALG9, ALK, ALKAL2, ALKBH1,
ALKBH2, ALKBH3, ALKBH3-AS1, ALKBH4, ALKBH5, ALKBH6, ALKBH7, ALKBH8, ALOX12B, ALOX12P2, ALOX15, ALOX5, ALOX5AP, ALOXE3, ALPK1, ALPK2, ALPK2-AS1, ALPL, ALPP, ALS2, ALX4, ALYREF, AMACR, AMANZI, AMBRA1,
AMD1, AMDHD1, AMDHD2, AMER1, AMER3, AMFR, AMH, AMHR2, AMIGO1, AMIGO2, AMIGO3, AMMECR1, AMMECR1L, AMN, AMN1, AMN1-AS1, AMOTL1, AMOTL2, AMPD2, AMPD3, AMPH, AMT, AMZ1, AMZ2, AMZ2P1,
ANAPC1, ANAPC10, ANAPC11, ANAPC13, ANAPC15, ANAPC16, ANAPC2, ANAPC4, ANAPC5, ANAPC7, ANG, ANGEL1, ANGEL2, ANGPT1, ANGPTL2, ANGPTL4, ANGPTL6, ANK1, ANK2, ANK3, ANKAR, ANKDD1A, ANKEF1, ANKFN1, ANKFY1,
ANKH, ANKHD1, ANKHD1-DT, ANKHD1-EIF4EBP3, ANKIB1, ANKLE2, ANKMY1, ANKMY2, ANKRA2, ANKRD1, ANKRD10, ANKRD11, ANKRD11-AS2, ANKRD11-AS3, ANKRD11-DT, ANKRD12, ANKRD13A, ANKRD13B, ANKRD13C, ANKRD13C-DT, ANKRD13D, ANKRD16, ANKRD17, ANKRD17-DT, ANKRD18B,
ANKRD2, ANKRD20A11P, ANKRD20A3P, ANKRD20A5P, ANKRD20A8P, ANKRD22, ANKRD23, ANKRD24, ANKRD26, ANKRD27, ANKRD28, ANKRD29, ANKRD31, ANKRD33, ANKRD33B, ANKRD33BP1, ANKRD34A, ANKRD34B, ANKRD34C, ANKRD36, ANKRD36B, ANKRD36BP2, ANKRD36C, ANKRD37, ANKRD39

Factor: SMC3 (structural maintenance of chromosomes 3)
